ZNF844 (zinc finger protein 844)
Homo sapiens, ChEA3 tissue library, cervix

Content: genes co-expressed with the factor in samples of this tissue

Co-expressed genes (300):
AC010287.1, FBXO48, RASGRP3, NT5DC3, TRMT9B, NANOG, FRMPD1, ZNF382, ZFP14, TNFRSF9, CYP20A1, RP11-15G8.1, ZNF660, RPL21P135, IZUMO2, EFCAB12, CABYR, SCYL3, CTD-2245F17.3, HIF3A, DISP2, NMNAT1, NPFFR1, RBM22P2, C3orf62,
LRRC57, CCR4, ZNF665, MORN3, NOS1, CYB5A, MCF2L2, ZNF268, ZNF527, ZNF347, KCNJ3, BTBD9, DACT3, RP11-44M6.3, CSF2RA, RNFT2, SNRNP35, DRAXIN, RPSAP48, DNMT3A, EYA1, SPATA17, PLEKHA3, EFCAB11, ZNF506,
CCNB3P1, RPS6KA6, AP005901.1, DAPK2, C3orf70, NEK5, CORIN, HOOK3, ZNF850, TPH1, CD47, MANSC1, WDR31, MYCBPAP, RP11-38O23.4, HS3ST3B1, GPALPP1, RP11-354K4.1, RSKR, ZNF568, KIN, CRPPA, NAAA, ZNF747, ZNF414,
ARID3A, MARVELD3, ZNF570, RRN3P3, DPPA4, FGD4, VMAC, KCNJ15, PTGIR, SSH1, CATSPERG, MRPS17P1, STAP2, GPR85, TDRD12, PEAK3, CDKAL1, MR1, PLIN5, CRYZL1, MARVELD2, SDC3, RPS20P22, JMJD1C, MS4A2,
TSLIG1, APOBEC3D, TMEM68, NLRP12, PDGFA, ZNF26, RP11-346I3.2, TRIM38, ITIH5, ZNF688, RP11-339B9.1, TSPAN10, VRK3, SHOX, BMPR1B, AICDA, RP11-1348G14.1, MOBP, TAOK3, ELOC, FCRL2, REXO1L1P, USP4, PCDH9, RIT1,
DNAL1, GNG4, SCRG1, TTYH1, YWHAQP5, RP11-307A17.2, DOCK8, SLC5A5, SLC11A1, AP006285.1, AP006285.2, HAMP, OR13C4, ENTPD1, ZNF280B, ETFBKMT, ZNF546, AC079907.1, OR7E5P, OR8X1P, PPBPP1, RP1-276J11.3, RP11-453N3.7, RP11-757O6.7, RP11-962G15.2,
RP11-98H4.1, RP4-562D20.2, SNX3P1Y, YPEL5P3, ZNF114P1, RP11-472F19.1, KCNMB1, CTC-338M12.13, AC004062.2, AC005255.6, BMP15, KRTAP9-9, OR2AJ1, OR2M1P, OR4D10, OR52S1P, OR52Z1, OR5AS1, OR6Y1, REG1CP, RP11-1081L13.5, RP11-432M8.20, RP11-736K12.1, RP11-74D3.2, RPL7AP72,
MYO9A, RP11-490D19.11, HEPACAM, NLRC3, KRTAP9-1, ELAPOR1, FLT3LG, RP11-688D15.2, EEF1GP6, RP3-431P23.2, RP11-113I24.1, AC112220.2, AC135999.2, CRYGEP, CTD-2020P22.1, CYP2C61P, EEF1A1P37, FAM166AP5, FGFR3P1, FTH1P14, GPN3P1, HAUS1P3, HNRNPDLP1, IGLC4, KRTAP10-9,
KRTAP27-1, LARP7P1, LCE3B, LCE6A, LRRC30, MAGEA13P, MAGEB4, MED28P5, MTND6P13, NIP7P1, OR10G7, OR10J8P, OR14A16, OR2AI1P, OR4A15, OR4A43P, OR4A9P, OR4C2P, OR4E2, OR51A3P, OR51G1, OR56A3, OR5BN2P, OR6C66P, OR6K2,
OR6K3, OR6K5P, OR6R1P, OR6U2P, PRAMEF9, PRSS58, RAC1P8, RP1-52J10.9, RP11-102D18.1, RP11-1082I11.2, RP11-109E12.4, RP11-111A24.1, RP11-134C1.1, RP11-163O19.1, RP11-169E6.3, RP11-219H23.2, RP11-279O22.1, RP11-347H15.1, RP11-357E16.1, RP11-366M4.8, RP11-432M8.21, RP11-448N11.1, RP11-476I15.6, RP11-552J9.6, RP11-56P9.4,
RP11-598D12.1, RP11-632K21.7, RP11-701P16.3, RP11-713P14.1, RP11-715G15.2, RP4-552O12.1, RP5-1136G13.1, SLC20A1P3, STARP1, TRIM60P16, USP17L12, USP17L19, WARS2P1, RPL21P38, OR4A13P, IGLV10-67, TBC1D7, AL031601.4, RP11-719N22.1, RP11-813N20.2, ABHD17AP9, AGGF1P4, AL050303.12, AP006288.1, BNIP3P6,
CH17-184J24.5, CH17-60O17.4, EI24P1, ELL2P4, FAM218BP, FTLP16, GSTA12P, GZMOP, HNRNPDP2, JCHAINP1, IGLVIV-53, IL25, KIR3DL1, KRTAP10-11, KRTAP8-1, MARK2P10, MRPL57P6, MS4A13, MTCO3P41, MTND4LP31, MTND4P18, NANOGP3, OR4A5, OR4A50P, OR4C13
